VD12
Caenorhabditis elegans, Alliance of Genome Resources curated wild-type expression

Ventral cord motor neuron, innervates ventral body muscles, probably reciprocal inhibitor

Identifier: WBbt:0004587
Parent terms: is a VD neuron; is a preanal ganglion neuron

Genes expressed here (39):
- ced-10 (Ras-related protein ced-10): (Nematoda Life Stage, in situ reporter) PMID:11714673
- mab-5 (Homeobox protein mab-5): (L4 larva Ce, in situ reporter) PMID:32814896; (Nematoda Life Stage, in situ reporter) PMID:35226663
- unc-62 (Homeobox protein unc-62): (L4 larva Ce, in situ reporter) PMID:32814896
- ceh-41 (Homeobox domain-containing protein): (L4 larva Ce, in situ reporter) PMID:32814896
- ceh-38 (Homeobox protein ceh-38;One cut domain family member): (L4 larva Ce, in situ reporter) PMID:32814896
- ceh-82 (Homeobox domain-containing protein): (L4 larva Ce, in situ reporter) PMID:32814896
- ceh-30 (Homeobox protein ceh-30): (L4 larva Ce, in situ reporter) PMID:32814896
- zag-1 (Zinc finger E-box-binding homeobox protein zag-1): (L4 larva Ce, in situ reporter) PMID:32814896
- ceh-20 (Homeobox protein ceh-20): (L4 larva Ce, expression assay) PMID:32814896
- flp-3 (TPLGTMRF-amide): (dauer larva Ce, in situ reporter) PMID:33378642
- dve-1 (Homeobox protein dve-1): (L4 larva Ce, in situ reporter) PMID:32814896
- unc-55 (Nuclear hormone receptor unc-55): (Nematoda Life Stage, in situ reporter) PMID:23376536
- ceh-74 (Homeobox domain-containing protein): (L4 larva Ce, in situ reporter) PMID:32814896
- unc-30 (Homeobox domain-containing protein;Homeobox protein unc-30): (L4 larva Ce, in situ reporter) PMID:32814896
- ceh-48 (One cut domain family member): (L4 larva Ce, in situ reporter) PMID:32814896
- ceh-58 (Homeobox domain-containing protein): (L4 larva Ce, expression assay) PMID:32814896
- ceh-21 (Homeobox protein ceh-21): (L4 larva Ce, in situ reporter) PMID:32814896
- dop-3 (Dopamine receptor 3): (Nematoda Life Stage, in situ reporter) PMID:33378642
- kin-20 (Casein kinase I isoform delta): (L1 larva Ce, in situ reporter) PMID:31910362; (L2 larva Ce, in situ reporter) PMID:31910362
- lin-39 (Homeobox protein lin-39): (L4 larva Ce, in situ reporter) PMID:32814896; (Nematoda Life Stage, in situ reporter) PMID:35226663
- ceh-44 (Homeobox protein cut-like ceh-44): (L4 larva Ce, expression assay) PMID:32814896
- unc-42 (Homeobox protein unc-42): (Nematoda Life Stage, immunohistochemistry) PMID:10207148
- alr-1 (Homeobox ARX homolog alr-1): (L4 larva Ce, in situ reporter) PMID:32814896
- lin-41 (Protein lin-41): (Nematoda Life Stage, expression assay) PMID:35622497
- nsy-7 (Transcription factor nsy-7): (L4 larva Ce, in situ reporter) PMID:32814896
- ceh-100 (Homeobox domain-containing protein): (L4 larva Ce, expression assay) PMID:32814896
- ceh-13 (Homeobox protein ceh-13): (L4 larva Ce, in situ reporter) PMID:32814896
- ceh-88 (Homeobox domain-containing protein): (L4 larva Ce, in situ reporter) PMID:32814896
- vab-3 (Paired box protein 6 homolog): (L4 larva Ce, in situ reporter) PMID:32814896
- ina-1 (Integrin alpha ina-1): (L4 larva Ce, in situ reporter) PMID:31461926
- npr-1 (Neuropeptide receptor npr-1): (Nematoda Life Stage, in situ reporter) PMID:11896167
- sng-1 (Synaptogyrin homolog 1): (Nematoda Life Stage, in situ reporter) PMID:21689733
- snf-11 (Transporter): (Nematoda Life Stage, in situ reporter) PMID:27740909
- ceh-89 (Homeodomain-only protein): (L4 larva Ce, expression assay) PMID:32814896
- unc-47 (Vesicular GABA transporter): (Nematoda Life Stage, in situ reporter) PMID:10414952; (Nematoda Life Stage, in situ reporter) PMID:27740909; 1 more
- unc-25 (Glutamate decarboxylase;Glutamate decarboxylase 1): (Nematoda Life Stage, expression assay) PMID:27740909; (Nematoda Life Stage, in situ reporter) PMID:33378642; 2 more
- ceh-39 (Homeobox protein ceh-39): (L4 larva Ce, in situ reporter) PMID:32814896
- ceh-18 (Homeobox protein ceh-18;POU domain protein): (L4 larva Ce, in situ reporter) PMID:32814896
- unc-46 (Lysosome-associated membrane glycoprotein 5): (Nematoda Life Stage, in situ reporter) PMID:27740909; (Nematoda Life Stage, in situ reporter) PMID:33378642
